Organism: Drosophila melanogaster
Source: Alliance of Genome Resources disease annotations
Evidence codes: IEA electronic annotation

Associated genes (55):
- aurA (aurora A): marker via orthology, IEA based on AURKA (Hsa)
- Ance-4 (Ance-4): implicated via orthology, IEA based on ACE (Hsa)
- Tl (Toll): implicated via orthology, IEA based on TLR4 (Hsa) | marker via orthology, IEA based on TLR4 (Hsa)
- Myc (Myc): marker via orthology, IEA based on MYC (Hsa)
- Hr96 (Hormone receptor-like in 96): implicated via orthology, IEA based on VDR (Hsa)
- Cyp301a1 (Cytochrome P450 301a1): implicated via orthology, IEA based on CYP27B1 (Hsa)
- Regnase-1 (Regnase 1): marker via orthology, IEA based on ZC3H12A (Hsa)
- Cyp12a4 (Cytochrome P450 12a4): implicated via orthology, IEA based on CYP27B1 (Hsa)
- Mvl (Malvolio): implicated via orthology, IEA based on SLC11A1 (Hsa)
- CG13950 (uncharacterized protein): marker via orthology, IEA based on LGALS3 (Hsa)
- CG1492 (uncharacterized protein): marker via orthology, IEA based on GGT1 (Hsa)
- Ance-2 (Ance-2): implicated via orthology, IEA based on ACE (Hsa)
- Ance (Angiotensin converting enzyme): implicated via orthology, IEA based on ACE (Hsa) | marker via orthology, IEA based on ACE (Hsa), Ace (Rno)
- Cyp12d1-p (Cytochrome P450 12d1 proximal): implicated via orthology, IEA based on CYP27B1 (Hsa)
- CG1640 (uncharacterized protein): marker via orthology, IEA based on GPT (Hsa), GPT2 (Hsa)
- LpR2 (Lipophorin receptor 2): implicated via orthology, IEA based on LDLR (Hsa)
- Stat92E (Signal-transducer and activator of transcription protein at 92E): marker via orthology, IEA based on STAT2 (Hsa)
- Mdr50 (Multi drug resistance 50): implicated via orthology, IEA based on ABCB1 (Hsa), ABCB11 (Hsa); IEA based on ABCB11 (Hsa)
- Cyp49a1 (Cytochrome P450 49a1): implicated via orthology, IEA based on CYP27B1 (Hsa)
- CG4829 (uncharacterized protein): marker via orthology, IEA based on GGT1 (Hsa)
- Rel (Relish): implicated via orthology, IEA based on NFKB1 (Hsa)
- Mdr49 (Multi drug resistance 49): implicated via orthology, IEA based on ABCB1 (Hsa)
- Acer (Angiotensin-converting enzyme-related): implicated via orthology, IEA based on ACE (Hsa) | marker via orthology, IEA based on ACE (Hsa), Ace (Rno)
- Cyp18a1 (Cytochrome P450 18a1): implicated via orthology, IEA based on CYP2D6 (Hsa)
- CG8891 (uncharacterized protein): implicated via orthology, IEA based on ITPA (Hsa)
- CG17636 (uncharacterized protein): marker via orthology, IEA based on GGT1 (Hsa)
- LpR1 (Lipophorin receptor 1): implicated via orthology, IEA based on LDLR (Hsa)
- GstT4 (Glutathione S transferase T4): implicated via orthology, IEA based on GSTT1 (Hsa)
- GstT3 (Glutathione S transferase T3): implicated via orthology, IEA based on GSTT1 (Hsa)
- Ance-5 (Ance-5): implicated via orthology, IEA based on ACE (Hsa)
- whd (withered): marker via orthology, IEA based on CPT1A (Hsa)
- Tehao (tehao): implicated via orthology, IEA based on TLR4 (Hsa) | marker via orthology, IEA based on TLR4 (Hsa)
- SerT (Serotonin transporter): implicated via orthology, IEA based on SLC6A4 (Hsa)
- CG14866 (uncharacterized protein): implicated via orthology, IEA based on CD209 (Hsa)
- cact (cactus): implicated via orthology, IEA based on NFKBIA (Hsa)
- XRCC1 (XRCC1): implicated via orthology, IEA based on XRCC1 (Hsa)
- Cyp12e1 (Cytochrome P450 12e1): implicated via orthology, IEA based on CYP27B1 (Hsa)
- fal (falten): implicated via orthology, IEA based on SAMHD1 (Hsa)
- GstT1 (Glutathione S transferase T1): implicated via orthology, IEA based on GSTT1 (Hsa)
- FoxP (Forkhead box P): marker via orthology, IEA based on FOXP3 (Hsa)
- CG10226 (uncharacterized protein): implicated via orthology, IEA based on ABCB1 (Hsa)
- Med (Medea): marker via orthology, IEA based on SMAD4 (Hsa)
- Cyp12d1-d (Cytochrome P450 12d1 distal): implicated via orthology, IEA based on CYP27B1 (Hsa)
- Cyp12c1 (Cytochrome P450 12c1): implicated via orthology, IEA based on CYP27B1 (Hsa)
- Ance-3 (Ance-3): implicated via orthology, IEA based on ACE (Hsa)
- lectin-46Cb (lectin-46Cb): implicated via orthology, IEA based on CD209 (Hsa)
- Cyp12b2 (Cytochrome P450 12b2): implicated via orthology, IEA based on CYP27B1 (Hsa)
- Mdr65 (Multi drug resistance 65): implicated via orthology, IEA based on ABCB1 (Hsa)
- lectin-24Db (lectin-24Db): implicated via orthology, IEA based on CLEC4M (Hsa)
- CycD (Cyclin D): marker via orthology, IEA based on CCND1 (Hsa), CCND2 (Hsa)
- Cyp12a5 (Cytochrome P450 12a5): implicated via orthology, IEA based on CYP27B1 (Hsa)
- Toll-9 (Toll-9): implicated via orthology, IEA based on TLR3 (Hsa) | marker via orthology, IEA based on TLR3 (Hsa)
- GstT2 (Glutathione S transferase T2): implicated via orthology, IEA based on GSTT1 (Hsa)
- tfc (triforce): implicated via orthology, IEA based on CD209 (Hsa)
- lectin-24A (lectin-24A): implicated via orthology, IEA based on CD209 (Hsa)

Disease: hepatitis C
A viral hepatitis that results in inflammation located in liver, has material basis in hepatitis C virus (Hepacivirus hominis), which is transmitted by blood from an infected person enters the body of an uninfected person. The infection has symptom fever, has symptom fatigue, has symptom loss of appetite, has symptom nausea, has symptom vomiting, has symptom abdominal pain, has symptom clay-colored bowel movements, has symptom joint pain, and has symptom jaundice.
Identifier: DOID:1883
Synonyms: hepatitis C infection; hepatitis nonA nonB; NANBH; parenterally transmitted non A, non B hepatitis; parenterally-transmitted viral hepatitis, non-A, non-B; PT-NANBH
Parent terms: is a Human Viral Hepatitis; is a Flaviviridae Infections
